cAMP catabolic process
Mus musculus, Gene Ontology annotations

The chemical reactions and pathways resulting in the breakdown of the nucleotide cAMP (cyclic AMP, adenosine 3',5'-cyclophosphate).

Identifier: GO:0006198
Synonyms: 3',5' cAMP catabolic process; 3',5' cAMP catabolism; 3',5'-cAMP catabolic process; 3',5'-cAMP catabolism; adenosine 3',5'-cyclophosphate catabolic process; adenosine 3',5'-cyclophosphate catabolism
Parent terms: is a purine ribonucleotide catabolic process; is a cyclic nucleotide catabolic process; is a cAMP metabolic process
Aspect: biological process
Evidence codes: IDA direct assay; IEA electronic annotation; ISO sequence orthology

Genes annotated directly (3):
- Pde10a (phosphodiesterase 10A): involved in, IEA; ISO
- Pde2a (phosphodiesterase 2A, cGMP-stimulated): involved in, ISO
- Pde4a (phosphodiesterase 4A, cAMP specific): involved in, IDA PMID:11267656; IEA; ISO

Genes annotated directly: involved in, IEA (7):
- Pde4b (phosphodiesterase 4B, cAMP specific)
- Pde4c (phosphodiesterase 4C, cAMP specific)
- Pde4d (phosphodiesterase 4D, cAMP specific)
- Pde7a (phosphodiesterase 7A)
- Pde7b (phosphodiesterase 7B)
- Pde8a (phosphodiesterase 8A)
- Pde8b (phosphodiesterase 8B)
